Organism: Homo sapiens
Source: Probes & Drugs

Targets (4):
- HSD17B10 (hydroxysteroid 17-beta dehydrogenase 10): biochemical pActivity 4.65
- KDM4E (lysine demethylase 4E): biochemical pActivity 5.55
- MAPT (microtubule associated protein tau): biochemical pActivity 4.55
- RORC (RAR related orphan receptor C): biochemical pActivity 5.2

Compound: PD232166
